# Effector T(Teff) cell, Peripheral blood, Hepatocellular Cancer

Organism: Homo sapiens
Source: CellMarker 2.0
Tissue: Peripheral blood
Condition: Hepatocellular Cancer

Marker genes (1):
- CD45RA: experiment (PMID 33145436)

Cell Ontology: CL:0000911
Papers: The identification and functional analysis of CD8+PD-1+CD161+ T cells in hepatocellular carcinoma. NPJ precision oncology 2020 (PMID 33145436)
